Organism: Homo sapiens
Source: Enrichr library DisGeNET
Set type: genes associated with a disease
Resource: https://www.disgenet.org

Genes (14):
- NRAS (NRAS proto-oncogene, GTPase)
- DOCK7 (dedicator of cytokinesis 7)
- MLXIPL (MLX interacting protein like)
- FTSJ1 (FtsJ RNA 2'-O-methyltransferase 1)
- FGFR3 (fibroblast growth factor receptor 3)
- FGFR2 (fibroblast growth factor receptor 2)
- MAB21L2 (mab-21 like 2)
- PEX19 (peroxisomal biogenesis factor 19)
- RBMX (RNA binding motif protein X-linked)
- GNE (glucosamine (UDP-N-acetyl)-2-epimerase/N-acetylmannosamine kinase)
- TWIST2 (twist family bHLH transcription factor 2)
- FGF10 (fibroblast growth factor 10)
- TUBB (tubulin beta class I)
- ELN (elastin)

Set: Periorbital fullness
